# queuosine nucleosidase activity

Organism: Drosophila melanogaster
Source: Gene Ontology annotations
Aspect: molecular function
Evidence codes: ISS sequence or structural similarity

Catalysis of the reaction: queuosine 5'-phosphate + H2O = queuine + D-ribose 5-phosphate.

Genes annotated directly (1):
- CG9752 (uncharacterized protein): enables, ISS

Identifier: GO:0106432
Synonyms: queuosine nucleoside glycosylase; tRNA queuosine nucleoside glycosylase
Parent terms: is a purine nucleosidase activity
